GO0050767 regulation of neurogenesis
Homo sapiens, miEAA, miRWalk GO mature

microRNAs (3):
hsa-miR-10a-5p, hsa-miR-26b-5p, hsa-miR-30b-5p
